negative regulation of protein autophosphorylation
Gallus gallus, Gene Ontology annotations

Any process that stops, prevents or decreases the rate of the phosphorylation by a protein of one or more of its own residues.

Identifier: GO:0031953
Synonyms: down regulation of protein amino acid autophosphorylation; down-regulation of protein amino acid autophosphorylation; downregulation of protein amino acid autophosphorylation; negative regulation of protein amino acid autophosphorylation
Parent terms: is a negative regulation of protein phosphorylation; is a regulation of protein autophosphorylation
Regulates: negatively regulates protein autophosphorylation
Aspect: biological process
Evidence codes: IMP mutant phenotype; ISS sequence or structural similarity

Genes annotated directly (2):
- CHP1 (calcineurin like EF-hand protein 1): involved in, ISS
- PTK2 (protein tyrosine kinase 2): involved in, IMP PMID:23393139
